Curated Gene Ontology annotations of one organism
Evidence codes: EXP inferred from experiment

diguanylate cyclase activity (molecular function, GO:0052621)
- cdnG (c-di-GMP synthase): enables, EXP PMID:32877915

Organism: Roseivirga ehrenbergii
